ZNF396 (zinc finger protein 396)
Homo sapiens, ChEA3 tissue library, prostate

Content: genes co-expressed with the factor in samples of this tissue

Co-expressed genes (300):
GEMIN6, ZNF556, ZBTB8A, CFAP92, CRPPA, TMEM266, ZNF766, LRTOMT, MORN3, SLC28A2, ZNF788P, ZNF101, DNAAF1, KIF6, ZNF674, ZNF567, NKAP, DDX25, DHODH, TRIM72, ZNF829, MEFV, TMEM105, CTB-167G5.6, IFT22,
ZNF273, C2orf81, SAG, NMNAT1, MRPS17P1, RBM22P2, SLC26A8, AK7, NANOG, RP4-701O16.5, RP11-15G8.1, PGBD4, TERB1, KCTD19, DNAAF4, CA5A, ERCC4, OR7D2, PTGIR, CCNB3P1, ZNF665, PDCD6IPP2, ZNF570, LRRD1, FAAP24,
ZNF554, PCDHB1, IKZF3, ZNF713, ZBTB3, LLNLF-187D8.1, RP11-586D19.1, TMEM116, CHST6, CTD-2521M24.4, PTGES3L, ADAM29, TSLIG3C, ATP1A4, ZNF791, RNFT2, ABHD1, PRR19, PPIL6, ZNF157, LILRA2, SPMIP5, ZNF383, TCF23, ZNF527,
SYNPO2L, ANKS4B, PSPN, CACNA1A, LYPD5, ZNF843, MOBP, ZNF208, USHBP1, LRRC57, ZNF566, RP11-2I17.1, IDO2, WDR31, P2RX5-TAX1BP3, MAGIX, ZDHHC24, BCL2L14, EFCAB11, MTCO1P25, AC008132.13, CACNG8, SLC24A4, DISP2, NQO2,
ZNF70, AMD1P4, ZNF90, DUSP28, EXD1, ZNF382, CRX, BCAS4, ZNF284, SLC7A14, PDE4C, C5AR2, CCR4, DUSP19, DLEU1, FOXL2NB, ZFP82, CMB9-22P13.1, RP11-286N22.8, MYO15A, SCIMP, NPFFR1, ZKSCAN3, TCEANC, SLC4A8,
AC004953.1, NR5A2, HMGB1P39, RP11-1016B18.1, SPINK9, E2F3P2, TMEM239, UPB1, PAAF1, AC156455.2, DYDC1, TCEANC2, ZBTB8B, HRH4, RP11-111M22.2, CTCFL, MPLKIP, METTL6, HOATZ, ORAI2, GSDMA, KLRG1, POU6F2, TMEM191C, LRRC36,
RP11-44D5.1, ZNF268, ALG14, FRRS1L, ODAPH, SWSAP1, BNIP3P28, PRR23C, RPL3L, FAM227A, RPP14, FLG2, ZSCAN5A, ANKRD45, STMND1, SCN3B, SVOP, PRAM1, AC005281.1, CSF2RA, ZNF169, AC012454.4, RP11-809N15.3, LILRA5, TMEM145,
DNAJC5B, TRMT9B, LRRC74B, DSTYK, STOML1, ABHD18, RP13-130D24.1, IZUMO1, GOLGA6L22, RP11-12A20.7, SLC36A2, ZNF568, RAD51D, PDP2, GUSBP5, MTND2P12, RP11-390M11.1, RPS6KL1, ZNF347, RNF125, LCTL, DNAL1, RP11-74M13.4, ACSBG1, CTD-2026D20.3,
ACBD7, ZNF583, ABCC9, ZC3H12D, RP5-994D16.11, CHRNA7, ZNF835, ATCAY, FCAR, ARID3A, ZNF20, ARL11, CCL22, TSPAN10, CYP3A43, NEK5, CD3G, SLC25A45, TRIM73, FFAR2, P2RX7, CDC20B, CFAP97D1, AC129778.2, AC005752.10,
SPATA31A7, ZNF599, IL12RB1, TMEM192, LRRC2, TLCD2, ZNF774, NIM1K, AICDA, METTL2B, XKR4, ABRAXAS1, RP11-804M7.1, PLEKHD1, CDHR4, ZNF19, PKD2L2, RP5-1000K24.2, IFT81, ZNF557, MPP4, TRIML2, CNR2, MAST1, IYD,
COA8, HRG, GABPB2, SLC7A9, ZNF546, AARD, CEP104, TRMT10B, SPECC1L-ADORA2A, HERC2P5, DAND5, SGK3, MTO1, SPIRE2, ANKRD20A17P, PIGP, AL354828.1, ZNF44, SLC2A11, FAM221B, AC016712.1, AC083899.1, DMAC2L, HERC2P8, FUT2BP,
IZUMO2, DRAXIN, ZNF844, SPP2, ATG10, AGBL4, ESR2, ZNF329, AC009967.3, ZNF426, SV2C, ART4, ZNF611, ZNF385C, INPP5B, ZBTB25, LIPC, C12orf60, POLR1G, HRK, SERPINB10, GVQW1, CHIAP2, RSU1P2, TRUB2
